113 min post first-cleavage Ce
Caenorhabditis elegans, WormBase development annotations

The time period encompassing the 113rd minute post first cleavage at 20 Centigrade with respect to Sulston's lineage tree.

Identifier: WBls:0000224
Parent terms: is a occurrent; is a C. elegans life stage occurring during gastrulation; part of gastrulating embryo Ce

Genes expressed at this stage: WBPaper00040986 (22):
aptf-4, B0310.2, egl-27, end-3, F38C2.7, his-72, hlh-1, hlh-26, hmg-11, hnd-1, hsp-3, lsy-27, med-2, nhr-2, pal-1, pes-1, ref-1, sdz-28, sdz-38, tbx-11, tbx-38, tbx-8
